SP2 (Sp2 transcription factor)
Homo sapiens, ChEA3 tissue library, skin

Content: genes co-expressed with the factor in samples of this tissue

Co-expressed genes (300):
ATN1, DLGAP4, GSK3A, PCBP1, ATP6V0C, RAB11B, CRTC2, POM121C, RELA, SAMD4B, RAB7A, FOXP4, ATXN2L, SCAMP2, PPARD, GORASP2, DVL3, CTDNEP1, PATL1, CNOT3, RIPOR1, PTPN23, PRKACA, SYVN1, BRD4,
SF3B4, SRCAP, CIZ1, SCAMP4, WBP2, ARHGDIA, MAPK7, CAPNS1, WASF2, CLPTM1, ELF4, TESK1, WIZ, TMEM214, MBD6, BCL9L, MAP2K7, MAPK3, RAB1B, TMEM184B, RPS16, PAF1, CAMTA2, SLC9A1, POLR2A,
EPS15L1, PTMS, ARAF, ATF7, AKT1S1, ZNF865, SCAF1, ZYX, CCDC97, RPL28, GNAS, MLLT1, TP53INP2, SORBS3, RAD23A, HNRNPUL2-BSCL2, PAK4, XRCC1, MGRN1, MYADM, NCOA6, SLC44A2, SAP130, TNFRSF1A, CSNK1D,
SF1, HCFC1, SCAF4, CHERP, ZC3H3, TICAM1, PCGF2, SLC38A12, MEF2D, NCOR2, HNRNPUL1, ZNF384, ANP32B, USB1, RBM42, TBC1D25, ATF6B, SHKBP1, ARHGAP23, PPDPF, NFIC, MAPKAPK2, MAPRE3, ACTN4, EHD2,
ATG9A, CANT1, SF3A2, UBQLN2, UBALD1, RP11-274B21.2, CYB5R3, FBRS, SF3A1, CDC42EP1, SZRD1, PACS1, MAP7D1, REXO1, UBALD2, ZFAND3, SLC35A4, DDA1, RAVER1, ZBTB45, PNPLA2, CIC, VAC14, CCDC92, SUFU,
NR1D1, UBA1, MLF2, RAB5C, ZNF213, RP11-697E2.7, ENTREP3, RP4-740C4.5, MAP2K3, RP1-130H16.18, SNAP29, ZMIZ2, TRAPPC1, TAF6, KLC2, POM121, PRCC, PSME3, CDK11B, SRM, HECTD3, SELENON, SEC14L1, ARF1, KLF16,
CDC25B, MEN1, SETD1A, PPP1R10, F8A3, KDM6B, MED25, PLP2, SLC25A23, SKI, ZMIZ1, PITPNA, TEAD3, MARK4, ERF, BAG3, CHMP1A, TFE3, PFN1, RTL8A, OTUD5, ZDHHC18, SLC16A13, HNRNPUL2, DAP,
MED16, ZNF777, CDK16, VPS37C, GPR137, ASCC2, CHMP4B, PYGO2, NAA60, LASP1, SGTA, MBOAT7, ZSWIM9, ZNF653, PCBP2, PCNX3, RAC1, BCORL1, MYO1C, UBE2I, RNF26, MRTFA, GRINA, IKBKG, GLIS2,
ZBED3, TEX261, MED15, CARM1, UBAP1, DUSP8, NPRL3, MAP4, PTBP1, PSMC5, BCL3, ANKRD52, TJAP1, ZFPM1, WDTC1, FAM89B, GDI1, ANKRD11, LRFN3, RP11-603B24.2, RAB11FIP5, PRICKLE3, SNAPC2, PRRC2A, MYPOP,
PIGT, CRTC1, CCNK, BAG6, TBC1D13, PPRC1, CSTB, ELK1, FOSL1, LARP1, PEA15, GIT1, NLGN2, UBE2R2, NUP214, ACTN1, MRPL4, GNB2, POLDIP2, SIX5, RNF167, MARK2, KHSRP, RRAGA, TGFB1,
TUBB4B, ZER1, SOX12, GNB1, H1-10, HSF1, SART1, TNPO2, ZC3H18, SLC7A1, PPP1R18, FGFRL1, SLC41A1, UBQLN4, C11orf68, CASKIN2, SRF, GNA11, RTL8C, CAPZB, H2AX, NFIX, IQSEC2, RAB35, SIGMAR1,
PPP6R1, NACC1, SH3GL1, PTOV1, TPP1, SPRED2, STRN4, GNAI2, CFL1, TNFAIP1, SRC, CCDC124, EPN1, RHOA, RP11-384K6.6, PBX2, POLR2E, GNA12, RANBP3, CCDC86, LRP10, ULK1, SLC10A3, INF2, MT-ND4
